Precocious puberty
Homo sapiens, Enrichr library Rare Diseases AutoRIF ARCHS4 Predictions

Set type: genes associated with a disease
Resource: https://amp.pharm.mssm.edu/geneshot/

Genes (200):
A1CF, AADAC, ABCB11, ABCB4, ABCG5, ABCG8, ACOT12, ACOX2, ACSM2A, ACSM2B, ACSM5, ADH1A, ADH1B, ADH1C, ADH4, ADH6, AFM, AGT, AGXT, AGXT2, AKR1C4, ALAD, ALB, ALDH1L1, ALDH3A2,
ALDH4A1, AMBP, ANG, ANGPTL3, AOX1, APCS, APOA5, APOC1, APOC2, APOC3, APOC4-APOC2, APOF, APOH, ARG1, ASGR1, ASGR2, BAAT, BHMT, BHMT2, C1S, C2, C3, C3P1, C4A, C4B,
C4BPA, C5, C6, C8A, C8B, C9, CERS2, CES1, CFB, CFH, CFHR2, CFHR3, CFHR4, CFHR5, CFI, CPB2, CYP11A1, CYP17A1, CYP21A2, CYP2A6, CYP2C18, CYP2C8, CYP2C9, CYP2D6, CYP2E1,
CYP4A11, CYP4A22, CYP4F2, CYP8B1, DMGDH, DPYS, EHHADH, ENTPD5, EPHX1, F11, F12, F13B, F2, F5, F7, F9, FCN2, FDX1, FGA, FGB, FGG, FGL1, FMO3, FMO5, FTCD,
G6PC1, GATM, GBP7, GJB1, GLYAT, GLYATL1, GLYCTK, GYS2, H6PD, HABP2, HAO1, HAO2, HGD, HGFAC, HNF4A, HP, HPD, HPN, HPR, HPX, HRG, HSD17B6, INHBC, ITIH1, ITIH2,
ITIH3, ITIH4, KNG1, LDHD, LPA, MAOB, MAT1A, MBL2, MLXIPL, MST1, MTARC2, MTND4P20, NAT2, NR1H4, NR1I2, NR5A1, ORM1, ORM2, OTC, PAH, PC, PCK1, PCK2, PCSK6, PLG,
PLGLB2, PON1, POR, PROC, PRODH2, RARRES2, RBP4, REEP6, RGN, RP4-608O15.3, RP5-966M1.6, SAA4, SCARB1, SEC16B, SELENOP, SERPINA1, SERPINA4, SERPINA5, SERPINC1, SERPIND1, SERPINF1, SERPINF2, SERPING1, SHMT1, SLC10A1,
SLC22A1, SLC22A7, SLC25A47, SLC28A1, SLC2A2, SLC38A3, SLC39A14, SLC47A1, SLCO1B1, STAR, SULT2A1, TAT, TDO2, TF, TMEM37, TMPRSS6, TMT1A, TSKU, UGT1A3, UGT1A4, UGT2B10, UGT2B4, UGT2B7, UROC1, VTN
